Organism: Homo sapiens
Source: Harmonizome dataset GeneSigDB Published Gene Signatures
Set type: PubMedID
Association: gene-PubMedID associations by PubMedID of publication reporting gene signature
Measurement: association by data aggregation

Genes (22):
- MIR25 (microRNA 25)
- MIR222 (microRNA 222)
- MIR301A (microRNA 301a)
- MIR191 (microRNA 191)
- MIR224 (microRNA 224)
- MIR21 (microRNA 21)
- MIR190A (microRNA 190a)
- MIR219A1 (microRNA 219a-1)
- MIR331 (microRNA 331)
- MIR185 (microRNA 185)
- MIR105-1 (microRNA 105-1)
- MIR34C (microRNA 34c)
- MIR216A (microRNA 216a)
- MIR9-1 (microRNA 9-1)
- MIR320A (microRNA 320a)
- MIR184 (microRNA 184)
- MIR374A (microRNA 374a)
- MIR183 (microRNA 183)
- MIR182 (microRNA 182)
- MIR193A (microRNA 193a)
- MIR330 (microRNA 330)
- MIR96 (microRNA 96)

Gene set: 20103675-Table1a
Study: PMID:20103675
Link: http://genesigdb.org/genesigdb/signaturedetail.jsp?signatureId=20103675-Table1a
